Organism: Homo sapiens
Source: MSigDB 2026.2.Hs, GO biological process

Members (20):
CAMSAP3, CCN3, DSC2, DSC3, DSG1, DSP, ITGB5, JUP, KIFC3, KIT, PKP3, PLEKHA7, POPDC1, POPDC2, POPDC3, SERPINB8, THBS1, THBS2, THBS4, VCL

Gene set: GOBP_EPITHELIAL_CELL_CELL_ADHESION
epithelial cell-cell adhesion
Exact source: GO:0090136
